Relations of Homo sapiens THAP6 in curated interaction databases, through Pathway Commons

THAP6 interacts with ADAMTSL4 (IntAct/BioGRID) [PMID 32296183]; AP1M1 (IntAct/BioGRID) [PMID 32296183]; CABP2 (IntAct/BioGRID) [PMID 32296183]; HCFC1 (BioGRID) [PMID 33961781]; HSF2BP (IntAct/BioGRID) [PMID 32296183]; INCA1 (IntAct/BioGRID) [PMID 32296183]; ING5 (IntAct/BioGRID) [PMID 32296183]; KANK2 (IntAct/BioGRID) [PMID 32296183]; KRTAP10-7 (IntAct/BioGRID) [PMID 25416956]; LMO2 (IntAct/BioGRID) [PMID 32296183]; MAD2L2 (IntAct/BioGRID) [PMID 32296183]; NTAQ1 (IntAct/BioGRID) [PMID 32296183]; OGT (BioGRID) [PMID 33961781]; OPTN (IntAct) [PMID 32814053]; PICK1 (IntAct/BioGRID) [PMID 32296183]; PSMB1 (IntAct/BioGRID) [PMID 32296183]; SDCBP2 (IntAct/BioGRID) [PMID 21988832]; TNPO2 (IntAct/BioGRID) [PMID 32296183]; ZGPAT (IntAct/BioGRID) [PMID 32296183]; ZNF655 (IntAct/BioGRID) [PMID 32296183].